Myb complex (GO:0031523)
Homo sapiens, miEAA, GO Annotations indirect mature

microRNAs (24):
- hsa-miR-222-3p
- hsa-miR-155-5p
- hsa-miR-331-3p
- hsa-miR-1-3p
- hsa-miR-92b-3p
- hsa-miR-23a-3p
- hsa-miR-484
- hsa-miR-324-5p
- hsa-miR-149-5p
- hsa-let-7b-5p
- hsa-miR-196a-5p
- hsa-miR-20a-5p
- hsa-miR-218-5p
- hsa-miR-7-5p
- hsa-miR-92a-3p
- hsa-miR-615-3p
- hsa-miR-23b-3p
- hsa-miR-193b-3p
- hsa-miR-200c-3p
- hsa-miR-744-5p
- hsa-miR-221-3p
- hsa-miR-16-5p
- hsa-miR-378a-3p
- hsa-miR-31-5p
